Organism: Mus musculus
Source: miEAA, miRWalk GO mature

microRNAs (4):
mmu-miR-124-3p, mmu-miR-34a-5p, mmu-miR-136-5p, mmu-miR-324-3p

microRNA set: GO0030957 tat protein binding
